Organism: Mus musculus
Source: Gene Ontology annotations
Aspect: biological process
Evidence codes: IBA biological aspect of ancestor; IDA direct assay; IEA electronic annotation; IMP mutant phenotype; ISO sequence orthology; ISS sequence or structural similarity

Genes annotated directly (16):
- Cd84 (CD84 antigen): involved in, ISO
- Spg11 (SPG11, spatacsin vesicle trafficking associated): acts upstream of or within, IMP PMID:31637311
- Stim1 (stromal interaction molecule 1): involved in, ISS; ISO
- Homer3 (homer scaffolding protein 3): involved in, IBA
- Homer2 (homer scaffolding protein 2): involved in, IBA
- Jph4 (junctophilin 4): acts upstream of or within, IMP (occurs in effector T cell) PMID:26929330
- Stc2 (stanniocalcin 2): acts upstream of or within, IMP (regulates store-operated calcium entry) PMID:21746875
- Nfatc3 (nuclear factor of activated T cells, cytoplasmic, calcineurin dependent 3): acts upstream of or within, IMP (occurs in myoblast; regulates store-operated calcium entry) PMID:23206701
- Homer1 (homer scaffolding protein 1): involved in, IMP PMID:14505576; IBA
- Gramd2a (GRAM domain containing 2A): involved in, ISS; IBA; IEA; ISO
- Slc8b1 (solute carrier family 8 (sodium/lithium/calcium exchanger), member B1): involved in, IEA; ISO
- Tspan18 (tetraspanin 18): acts upstream of or within, ISO (has input Orai1) PMID:30573509
- Saraf: involved in, IEA; ISS; IBA; ISO
- Spink1 (serine peptidase inhibitor, Kazal type 1): acts upstream of or within, IDA (regulates store-operated calcium entry) PMID:22228629
- Casq1 (calsequestrin 1): involved in, ISS; IEA; ISO
- Efhb (EF hand domain family, member B): involved in, ISS; IBA; IEA; ISO

Shown not to apply (1):
- Selenok (selenoprotein K): involved in, IMP PMID:21220695

Further genes annotated to more specific terms (1):
Trpc4

GO term: regulation of store-operated calcium entry
Any process that modulates the frequency, rate or extent of store-operated calcium entry.
Identifier: GO:2001256
Synonyms: regulation of capacitative calcium entry; regulation of SOCE; regulation of store-operated calcium import
Parent terms: is a regulation of calcium ion transport
Regulates: regulates store-operated calcium entry
Child terms with annotated genes: positive regulation of store-operated calcium entry (1)
